PMC7352479 F1
Homo sapiens, Enrichr library PFOCR Pathways 2023

Study: PMC7352479
Set type: genes read from a pathway figure of a published paper
Resource: https://pfocr.wikipathways.org/

Genes (11):
- HK2 (hexokinase 2)
- G6PDX
- GAPDH (glyceraldehyde-3-phosphate dehydrogenase)
- GPC3 (glypican 3)
- LDHA (lactate dehydrogenase A)
- PFKL (phosphofructokinase, liver type)
- FBP1 (fructose-bisphosphatase 1)
- HK1 (hexokinase 1)
- GAPDH-PS15
- HIF1A (hypoxia inducible factor 1 subunit alpha)
- G6PD (glucose-6-phosphate dehydrogenase)
